Organism: Homo sapiens
Source: MSigDB 2026.2.Hs, GO biological process

Members (11):
- HSD17B1 (hydroxysteroid 17-beta dehydrogenase 1)
- GGCX (gamma-glutamyl carboxylase)
- BGLAP (bone gamma-carboxyglutamate protein)
- AKR1C3 (aldo-keto reductase family 1 member C3)
- GPRC6A (G protein-coupled receptor class C group 6 member A)
- FANCD2OS (FANCD2 opposite strand)
- SRD5A2 (steroid 5 alpha-reductase 2)
- DKKL1 (dickkopf like acrosomal protein 1)
- HSD17B3 (hydroxysteroid 17-beta dehydrogenase 3)
- CREB1 (cAMP responsive element binding protein 1)
- WNT4 (Wnt family member 4)

Gene list: GOBP_TESTOSTERONE_BIOSYNTHETIC_PROCESS
testosterone biosynthetic process
Exact source: GO:0061370
